Organism: Mus musculus
Source: Enrichr library Allen Brain Atlas
Set type: genes expressed above or below the brain average in a brain structure
Resource: http://www.brain-map.org/

Up-regulated or higher (301):
A2m, A4gnt, Aadacl4, Abca8b, Ablim1, Ackr5, Acmsd, Acy3, Adamts12, Adck2, Adgrf2, Agmo, Agpat2, Akt2, Alkbh4, Alpk2, Als2, Ambn, Ankk1, Appl2, Arhgap33, Arhgap5, Arhgef12, Arl6ip4, Arrb1,
Asb11, Asb2, Asph, Astn2, Atn1, Atp2a3, Banf2, Bdkrb1, Boc, Bpifa2, Btg1, C10ORF82, C1ORF21, C6ORF136, C6ORF165, C9ORF131, Ca7, CALML5, Card6, Casq2, Catsper1, Cbln1, Cbln3, Ccdc28b, Ccdc83,
CCL3L3, Ccr6, Cd28, Cdc37, Cdc42ep4, Cdh15, Cep295nl, Cep76, Cercam, Chd7, Chdh, Cherp, Chn2, Chst14, Cldn1, Clec16a, Cnksr3, Col4a6, Corin, Crip3, Cxcr5, Cyp20a1, CYP4F12, Ddx31, Dennd10,
Dgkk, Dntt, Dock5, Dok2, Dusp5, Dynlrb2, Eps8l3, Etv4, Fam107a, Fam107b, Fam117a, Fam98a, Fancg, Fbxl9, Fgf6, Fosl1, Foxa2, Foxp3, Fsd2, Gata4, Gbp2, Gdf10, Ggn, Gja5, Gldn,
Gng13, Golga1, Gpr132, Gpr33, Gprc5c, Grid2, Grin2c, Grxcr2, Gstm3, Gsx2, Hand1, Hbegf, Hipk1, Hoxc5, Icos, Iglon5, Il16, Il1rap, Il2rb, Inpp5b, Isx, Itgb2, Itpripl2, Kcnk10, Kctd18,
KIAA0247, KIAA2026, Klrb1, Krt4, Krt6b, Lep, Lgi4, Lgr5, Lhx1, Limd1, Lmx1b, LOC100507656, LOC81691, Lpp, Lpxn, Lrrc26, Lrrc32, Ly6g6c, Marchf4, Max, Mc1r, Med12, Mesp2, Mex3a, Mmp24,
MORC2, Mpp7, Mpped2, Mms19, Ms4a13, Mtus1, Muc6, Mybpc1, Naga, Nars2, Ndp, Neurod1, Nfe2, Ngfr, Nipal4, Nobox, Nrm, Nrtn, Odf2, Olr1, Or1n2, Or51b6, Oxgr1, P2ry13, Pag1,
Pask, Patl1, Pax6, Pcbd2, Pcdhgc3, Pcgf1, Pcp2, Pcsk6, Pelp1, Pex10, Pfkfb1, Pggt1b, Phldb1, Phldb2, Pik3c2a, Pik3r3, Pipox, Pitpnm1, Pla2g2d, Pla2g2f, Pla2g4d, Plag1, Podnl1, Pold4, Pomc,
Pou3f4, Pou5f1, Prdm16, Prokr1, Psd2, Ptprb, Pycr1, Pygm, Radil, Rasgrp4, Rdh12, Rgl3, Rgs3, Rnf183, Rnf43, Rps6ka1, Rtel1, Rtl4, Saxo2, Scn10a, Scnn1a, Serpinb9, Sh2d4b, Sh3bp1, Shprh,
Ski, Slc12a7, Slc1a6, Slc22a4, Slc24a5, Slc25a19, Slc25a30, Slc35d1, Slc39a11, Slc9a3, Smc1b, Smc6, Smpdl3b, Snai2, Snai3, Snrk, Sostdc1, Sox6, Spatc1, Ssh2, St8sia2, Stag1, Stap2, Stk17b, Stk32b,
Strc, Svep1, Syne1, Synrg, Syvn1, Taar5, Tas1r2, TAS2R14, Tas2r146-ps1, TAS2R40, Tbpl2, Tbx10, Tbx3, Tek, Tex13a, Timp4, Tll1, Tmc3, Tmc5, Tmem100, Tmem154, Tmem177, Tmem225, Tmem234, Tmem91,
Tor3a, Trarg1, Trpc3, Ube2l6, Unc119b, Vasn, Vav3, Vwa5b1, Wdsub1, Wfdc1, Wfdc2, Wipf1, Xcr1, Xkr8, Zbtb46, Zfp219, Zfp36l1, Zfp488, Zfp82, Zfp865, Zhx3, Zic1, Zic2, ZNF502, ZNF717,
Znhit6

Down-regulated or lower (300):
Tceal6, Kidins220, Trappc4, Cd1d1, Hdgfl3, Nipal3, Phb2, Srp14, Rtl1, Cdk9, Rpl37a, Agl, Nectin2, Lrrc7, Pja1, C17ORF80, Mocs2, Pam, Cit, Trp53bp1, Bcas3, Gabarap, Hsph1, Jam3, Phf12,
Ppm1g, Anapc7, Rasgrf2, Pld3, Nsfl1c, Lin7b, Chn1, Cspg5, Ube2o, Slc1a4, Sec61a2, Rpl27a, Hao2, Elfn2, Ap1s1, Pkmyt1, Fcna, Ran, Fbxw2, Elavl2, Prmt1, Stx12, Grin3a, Lmod3, Cct6a,
Lta4h, Ralgds, Stau2, Rbbp7, Mest, Ankrd10, Arfgap2, Wrnip1, Erh, Usp14, Dpysl5, Ppp1r16a, Cops8, Tor1aip2, Sh3glb2, Arl6ip5, Clta, Map6d1, Atg5, Psmg1, Sez6l2, Jund, C19ORF66, Ipo4, Cnpy3,
Nfkb1, Cstf2, Tgds, Gtpbp4, Pym1, Dhx9, Znrf4, Cpsf2, Csmd3, Nup160, Begain, Rab2a, Dbn1, Nfrkb, Rps23, Birc6, Tmem41b, Col6a2, Xkr9, Bcl2, Tro, Clasp2, Rps6, Esd, Fbxl2,
Srek1, Pafah1b1, Mbd5, Man1b1, Rnpep, Nova1, Sntg1, Set, RPS4Y1, Sdf4, Shoc2, Dusp7, Ica1l, Elp3, Fubp3, Eif3d, Evl, Zwint, Nrsn1, Anapc2, Srsf1, Rab3c, Phlpp2, Lrp3, Camkk1,
Bank1, Mgrn1, P4hb, Ppp2r5d, Thap4, Uchl3, Fam171b, Olfm2, Cab39, Vstm2b, Oscp1, Psma6, Park7, Fsd1, Arvcf, Ylpm1, Eml2, Ddhd1, Tbc1d9b, Mid2, Stk32c, Zcchc12, Cdh13, Ephb6, Srsf3,
Trnt1, Htt, Creld2, Atp8a1, Rnd2, Stx7, Hsp90aa1, Agpat4, Prkar1b, Ube3a, Pip4p1, Alg5, Xiap, Rps16, Pink1, Cacna2d1, Bin1, Tyr, Apc, Grid1, Dynll1, Mllt11, Dpysl2, Bsg, Psme3,
Dennd1b, Smarca1, Akap11, Stx16, Nol6, Fbxo25, Rps18, Slc35b4, Tppp, Nup205, Apc2, Tsr2, Zfp523, Zdhhc22, L1cam, Taf15, Nipa1, Slc7a4, Nicn1, Rpl8, Oprl1, Psd, P4htm, Svop, Cd200,
Mdm4, Actr3, Slc25a12, Plekha7, Copg2, Pja2, Fstl5, Aff3, Pdpk1, Cops6, Amph, Arnt2, Actr10, Bmpr2, Tcerg1l, Wdr77, Arl10, Rpl7a, Ate1, Arf5, Wdr1, Tmem179, Ralyl, Pgap4, St8sia3,
Prokr2, Rgs17, Wac, Ly6h, Rps11, Nudt11, Bicd2, Dbnl, Ankrd11, Trub2, Mboat7, Ntpcr, Usp33, Chrm3, Fam3c, Sub1, ZNF773, Tubb2a, Srp19, C12ORF50, Slc4a3, Scamp5, Tmem127, Creg2, Keap1,
Ttc7, Rpl10, Fam50a, Dbndd2, Morf4l1, Stard4, Srp72, Vgf, Bpgm, Matk, Wdr6, Rps20, Apbb1, Ttll1, Aff4, L3mbtl1, Enah, Trerf1, Cacna1b, Snurf, Rprd1a, FAM127C, Lbx1, Fscn1, Arl6ip1,
Chd5, Brd1, Golgb1, Ids, Stk38, Sumo1, Denr, Tsn, Cox19, Rpl21, Shc3, Clspn, Jun, Ubr4, Cer1, Cpne6, Prpf18, Mapt, Sf3b1, Nme1, Rack1, Atp13a2, Cdca8, Zfyve16, Sart3

Gene list: Flocculus
